# carbon monoxide binding

Organism: Mus musculus
Source: Gene Ontology annotations
Aspect: molecular function
Evidence codes: IEA electronic annotation; ISO sequence orthology

Binding to carbon monoxide (CO).

Genes annotated directly (2):
- Cbs (cystathionine beta-synthase): enables, IEA; ISO
- Cygb (cytoglobin): enables, ISO

Identifier: GO:0070025
Synonyms: CO binding
Parent terms: is a small molecule binding
